Organism: Homo sapiens
Source: Enrichr library BioPlex 2017
Set type: proteins that physically interact with the named protein or belong to its complex
Resource: http://bioplex.hms.harvard.edu/

Genes (11):
- GAK (cyclin G associated kinase)
- MGME1 (mitochondrial genome maintenance exonuclease 1)
- WASF2 (WASP family member 2)
- BRK1 (BRICK1 subunit of SCAR/WAVE actin nucleating complex)
- CYFIP2 (cytoplasmic FMR1 interacting protein 2)
- WASF1 (WASP family member 1)
- CYFIP1 (cytoplasmic FMR1 interacting protein 1)
- ABI2 (abl interactor 2)
- LPP (LIM domain containing preferred translocation partner in lipoma)
- NCKAP1 (NCK associated protein 1)
- ZNHIT2 (zinc finger HIT-type containing 2)

Set: CBLC
